Disease: nasopharynx carcinoma
Species: Mus musculus
Database: Alliance of Genome Resources disease annotations
Description: A pharynx cancer that is located in the nasopharynx, the uppermost region of the pharynx or throat, where the nasal passages and auditory tubes join the remainder of the upper respiratory tract.
Identifier: DOID:9261
Synonyms: cancer of nasopharynx; cancer of the nasopharynx; malignant nasopharyngeal tumor; malignant neoplasm of nasopharynx; nasopharyngeal cancer; nasopharyngeal cancers
Parent terms: is a respiratory system cancer; is a pharynx cancer; is a carcinoma; is a Nasopharyngeal Neoplasms
Evidence codes: IEA electronic annotation

Associated genes (66):
- Dab2ip (disabled 2 interacting protein): marker via orthology, IEA based on DAB2IP (Hsa)
- Grin2a (glutamate receptor, ionotropic, NMDA2A (epsilon 1)): marker via orthology, IEA based on GRIN2A (Hsa)
- Flt1 (FMS-like tyrosine kinase 1): marker via orthology, IEA based on FLT1 (Hsa)
- Trp53 (transformation related protein 53): implicated via orthology, IEA based on TP53 (Hsa)
- Atr (ataxia telangiectasia and Rad3 related): marker via orthology, IEA based on ATR (Hsa)
- Cd163 (CD163 antigen): marker via orthology, IEA based on CD163 (Hsa)
- Ddr2 (discoidin domain receptor family, member 2): marker via orthology, IEA based on DDR2 (Hsa)
- Nos3 (nitric oxide synthase 3, endothelial cell): implicated via orthology, IEA based on NOS3 (Hsa)
- Snrpf (small nuclear ribonucleoprotein polypeptide F): marker via orthology, IEA based on SNRPF (Hsa)
- Mir423 (microRNA 423): marker via orthology, IEA based on MIR423 (Hsa)
- Ppia (peptidylprolyl isomerase A): marker via orthology, IEA based on PPIA (Hsa)
- Cyp2e1 (cytochrome P450, family 2, subfamily e, polypeptide 1): implicated via orthology, IEA based on CYP2E1 (Hsa)
- Gstm2 (glutathione S-transferase, mu 2): marker via orthology, IEA based on GSTM1 (Hsa)
- Jak2 (Janus kinase 2): marker via orthology, IEA based on JAK2 (Hsa)
- Cr2 (complement receptor 2): implicated via orthology, IEA based on CR2 (Hsa)
- Gstm3 (glutathione S-transferase, mu 3): marker via orthology, IEA based on GSTM1 (Hsa)
- Mill1 (MHC I like leukocyte 1): implicated via orthology, IEA based on MICA (Hsa)
- Mir132 (microRNA 132): implicated via orthology, IEA based on MIR132 (Hsa)
- Snrpe (small nuclear ribonucleoprotein E): marker via orthology, IEA based on SNRPE (Hsa)
- Kmt2c (lysine (K)-specific methyltransferase 2C): marker via orthology, IEA based on KMT2C (Hsa)
- Brca1 (breast cancer 1, early onset): implicated via orthology, IEA based on BRCA1 (Hsa)
- Tnfaip3 (tumor necrosis factor, alpha-induced protein 3): marker via orthology, IEA based on TNFAIP3 (Hsa)
- Trpa1 (transient receptor potential cation channel, subfamily A, member 1): marker via orthology, IEA based on TRPA1 (Hsa)
- Mapk14 (mitogen-activated protein kinase 14): implicated via orthology, IEA based on MAPK14 (Hsa)
- Chrna5 (cholinergic receptor, nicotinic, alpha polypeptide 5): implicated via orthology, IEA based on CHRNA5 (Hsa)
- Gstm1 (glutathione S-transferase, mu 1): marker via orthology, IEA based on GSTM1 (Hsa)
- Fgfr4 (fibroblast growth factor receptor 4): marker via orthology, IEA based on FGFR4 (Hsa)
- Mst1r (macrophage stimulating 1 receptor (c-met-related tyrosine kinase)): implicated via orthology, IEA based on MST1R (Hsa)
- Snrpd1 (small nuclear ribonucleoprotein D1): marker via orthology, IEA based on SNRPD1 (Hsa)
- Mir196a-2 (microRNA 196a-2): implicated via orthology, IEA based on MIR196A2 (Hsa)
- Arid1a (AT-rich interaction domain 1A): marker via orthology, IEA based on ARID1A (Hsa)
- Bcl2 (B cell leukemia/lymphoma 2): marker via orthology, IEA based on BCL2 (Hsa)
- Vegfa (vascular endothelial growth factor A): marker via orthology, IEA based on VEGFA (Hsa)
- Rad52 (RAD52 homolog, DNA repair protein): marker via orthology, IEA based on RAD52 (Hsa)
- Fubp1 (far upstream element (FUSE) binding protein 1): marker via orthology, IEA based on FUBP1 (Hsa)
- Tet2 (tet methylcytosine dioxygenase 2): implicated via orthology, IEA based on TET2 (Hsa)
- Cxcr4 (C-X-C motif chemokine receptor 4): marker via orthology, IEA based on CXCR4 (Hsa)
- Fosl2 (fos-like antigen 2): marker via orthology, IEA based on FOSL2 (Hsa)
- Efnb2 (ephrin B2): marker via orthology, IEA based on EFNB2 (Hsa)
- Mill2 (MHC I like leukocyte 2): implicated via orthology, IEA based on MICA (Hsa)
- Mir31 (microRNA 31): implicated via orthology, IEA based on MIR31 (Hsa) | marker via orthology, IEA based on MIR31 (Hsa)
- Xpc (xeroderma pigmentosum, complementation group C): implicated via orthology, IEA based on XPC (Hsa)
- Kdr (kinase insert domain protein receptor): marker via orthology, IEA based on KDR (Hsa)
- Rac1 (Rac family small GTPase 1): marker via orthology, IEA based on RAC1 (Hsa)
- Csf1r (colony stimulating factor 1 receptor): implicated via orthology, IEA based on CSF1R (Hsa)
- Xrcc1 (X-ray repair complementing 1): implicated via orthology, IEA based on XRCC1 (Hsa)
- Erbb3 (erb-b2 receptor tyrosine kinase 3): marker via orthology, IEA based on ERBB3 (Hsa)
- Muc5b (mucin 5, subtype B, tracheobronchial): marker via orthology, IEA based on Muc5b (Rno)
- Spen (spen family transcription repressor): marker via orthology, IEA based on SPEN (Hsa)
- Mir222 (microRNA 222): marker via orthology, IEA based on MIR222 (Hsa)
- Stat3 (signal transducer and activator of transcription 3): marker via orthology, IEA based on STAT3 (Hsa)
- Gpx1 (glutathione peroxidase 1): implicated via orthology, IEA based on GPX1 (Hsa)
- Tert (telomerase reverse transcriptase): marker via orthology, IEA based on TERT (Hsa)
- Ezh2 (enhancer of zeste 2 polycomb repressive complex 2 subunit): marker via orthology, IEA based on EZH2 (Hsa)
- Snrpg (small nuclear ribonucleoprotein polypeptide G): marker via orthology, IEA based on SNRPG (Hsa)
- Atm (ataxia telangiectasia mutated): marker via orthology, IEA based on ATM (Hsa)
- Kdm3a (lysine (K)-specific demethylase 3A): marker via orthology, IEA based on KDM3A (Hsa)
- Mir154 (microRNA 154): marker via orthology, IEA based on MIR154 (Hsa)
- Ccnd2 (cyclin D2): marker via orthology, IEA based on CCND2 (Hsa)
- Gstm6 (glutathione S-transferase, mu 6): marker via orthology, IEA based on GSTM1 (Hsa)
- Nos2 (nitric oxide synthase 2, inducible): implicated via orthology, IEA based on NOS2 (Hsa)
- Clptm1l (CLPTM1-like): implicated via orthology, IEA based on CLPTM1L (Hsa) | marker via orthology, IEA based on CLPTM1L (Hsa)
- Wrap53 (WD repeat containing, antisense to Trp53): marker via orthology, IEA based on WRAP53 (Hsa)
- Calr (calreticulin): marker via orthology, IEA based on CALR (Hsa)
- Map2k4 (mitogen-activated protein kinase kinase 4): implicated via orthology, IEA based on MAP2K4 (Hsa)
- Src (src proto-oncogene, non-receptor tyrosine kinase): marker via orthology, IEA based on SRC (Hsa)
